Organism: Homo sapiens
Source: Enrichr
Each entry lists genes read from a pathway figure of a published paper.

## PMC6166714 F7
Genes: MYD88, IRF5, TRAF6, IRAK1, TAB3, IRAK4, TAB2

## PMC7057837 F3
Genes: FANCI, BLM, FANCD2, PARP1, RUNX1, RUNX3, ATR

## PMC6167501 F1
Genes: JUN, MYC, FOS, NF1, MMUT, GRB2

## PMC6167501 F2
Genes: BAD, PDPK1, PTEN, MTOR, FOXO1, MDM2

## PMC6167501 F4
Genes: BCL9, GSK3B, NIN, APC, CAT, WNT3A, WNT1

## PMC6167501 F5
Genes: CD40, TRAF5, LTBR, REL, TRAF2, RELB

## PMC6830079 F1
Genes: RELA, TBK1, IRF3, CGAS, RELB

## PMC6168629 F3
Genes: RBM4, MYC, SRSF3, NEK2, MTOR

## PMC6168666 F3
Genes: DEPDC7, TRAF6, BCL10, RNF7, ULK2, TRAF2, MALT1

## PMC6169142 F3
Genes: C4B, PC, PCX, F2, C4A, C2, CS

## PMC5528384 F7
Genes: SRC, IL21, SYK, CARD9, BCL10, CXCL2, CXCL1

## PMC6170174 F8
Genes: SRC, CDH5, PIEZO1, PDE4D, PECAM1

## PMC7750537 F6
Genes: BECN1, CDH5, ATG14, FOXO1, PARL

## PMC6171904 F1
Genes: CDKN2D, CDKN2B, CDH1, CAB39, TSC2, TSC1, MTOR

## PMC5384128 F1
Genes: STAT3, PTEN, MTOR, PKD2, EGFR, ALK

## PMC6172014 F1
Genes: FGFR1, FRS2, GRB2, FGFR4, FGFR3, FGFR2

## PMC6172067 F5
Genes: NTRK2, SPI1, FASLG, VIM, CD36, ITK, VEGFA

## PMC3376488 F2
Genes: IL22, IL21, IL6, STAT3, IL22B

## PMC6172959 F7
Genes: TBK1, IRF3, CGAS, RICTOR, MTOR

## PMC6173124 F1
Genes: IL33, VDR, STAT1, STAT3, SMAD7

## PMC7718954 F1
Genes: GSDMD, RIPK3, BCL2, BAX, TNF, MLKL, RIPK1

## PMC6294998 F2
Genes: CXCL12, IL10, CCL12, IL13, TGFA, CCL2, CCN2, EGFR

## PMC6175696 F5
Genes: C5, TH, CAD, PAH, TCN1, C3

## PMC6176484 F2
Genes: MYCN, CDK6, CDK4, MDM4, PDK1, MDM2

## PMC6177397 F2
Genes: SMAD3, SMAD2, DACH1, SMAD4, SIX1

## PMC6177401 F5
Genes: C4B, STAT1, STAT2, MASP2, TYK2, JAK1, C4A, C3

## PMC6180204 F1
Genes: MYD88, TRADD, TIRAP, TRAF2, RIPK1, TLR4

## PMC3376408 F1
Genes: MYD88, CD40, SYK, CARD9, TRAF6, PLCG2, TLR4

## PMC3917548 F1
Genes: IL21, STAT3, IL21R, JAK3, SHE

## PMC3092604 F2
Genes: BST1, PGAP2, PGAP3, PER1, CWH43

## PMC6188668 F7
Genes: CEBPB, ARID5A, NFKBIZ, LCN2, TRAF2, IL17RC

## PMC6188698 F1
Genes: GSK3B, FEZ1, AXIN2, NDEL1, PDE4B, DISC1

## PMC6190278 F1
Genes: EGF, CD14, CD69, MTOR, TLR4

## PMC6191506 F4
Genes: FECH, ALAD, ALAS2, UROD, UROS, CPOX, SOD1

## PMC140507 F1
Genes: AKT1, AKT2, PTEN, PDK1, PDK2

## PMC6192633 F8
Genes: MYD88, TRAF6, TIRAP, GPR108, TLR4

## PMC6064949 F10
Genes: IL6, LBP, IL18, CD14, TLR4

## PMC6193072 F1
Genes: CYLD, CXCR4, BCL10, CTLA4, RELB, FOXP3, MALT1

## PMC7795059 F1
Genes: ATG3, ATG101, ATG10, ULK2, ULK1, ATG7, ATG13, ATG12

## PMC6194161 F1
Genes: APCS, MYD88, SYK, NLRP3, TLR4, TLR3


Collection: PFOCR Pathways 2023
